Set: CHRD
Organism: Homo sapiens
Source: Harmonizome dataset InterPro Predicted Protein Domain Annotations
Set type: protein domain
Association: protein-protein domain associations by sequence similarity to domain signatures
Measurement: association by computational motif search
chordin. This gene encodes a secreted protein that dorsalizes early vertebrate embryonic tissues by binding to ventralizing TGF-beta-like bone morphogenetic proteins and sequestering them in latent complexes. The encoded protein may also have roles in organogenesis and during adulthood. It has been suggested that this gene could be a candidate gene for Cornelia de Lange syndrome. Reduced expression of this gene results in enhanced bone regeneration. Alternative splicing results in multiple transcript variants. Other alternative splice variants have been described but their full length sequence has not been determined. [provided by RefSeq, Jan 2015] (NCBI Entrez Gene Database, 8646)
Link: https://www.ebi.ac.uk/interpro/entry/IPR010895

Genes (1):
- CHRD (chordin)
